GO term: DNA-templated transcription open complex formation
Species: Saccharomyces cerevisiae S288C
Database: Gene Ontology annotations
Description: Any process involved in the melting of the DNA hybrid of the core promoter region within the transcriptional closed complex of an RNA polymerase preinitiation complex (PIC) to produce an open complex where the DNA duplex around the transcription initiation site is unwound to form the transcription bubble.
Identifier: GO:0001112
Synonyms: DNA-dependent transcriptional open complex formation; DNA-templated transcriptional open complex formation
Parent terms: is a protein-DNA complex remodeling; part of DNA-templated transcription initiation
Child terms with annotated genes: transcription open complex formation at RNA polymerase II promoter (5)
Aspect: biological process
Evidence codes: IMP mutant phenotype

Genes annotated directly (2):
- BDP1 (transcription factor TFIIIB subunit BDP1): involved in, IMP PMID:11387215
- BRF1 (transcription factor TFIIIB subunit BRF1): involved in, IMP PMID:11387215

Further genes annotated to more specific terms (5):
- SRB5 (Srb5p)
- SUA7 (transcription factor SUA7)
- ROX3 (Rox3p)
- TFA1 (transcription factor TFIIE subunit TFA1)
- SSL2 (TFIIH/NER complex ATPase/helicase subunit SSL2)
